Organism: Danio rerio
Source: ZFIN single-gene phenotypes, by affected structure or process
Aspect: biological process

Genes whose perturbation gives this phenotype (5):
- hif1an (hypoxia inducible factor 1 subunit alpha inhibitor): (increased occurrence) s843Tg + MO1-hif1an ZDB-PUB-141028-1
- ntn1a (netrin 1a): (decreased process quality) is5Tg; y7Tg + MO4-ntn1a ZDB-PUB-150207-2
- nrarpb (NOTCH regulated ankyrin repeat protein b): (disrupted) y1Tg + MO1-nrarpb ZDB-PUB-090123-14
- nrarpa (NOTCH regulated ankyrin repeat protein a): (disrupted) y1Tg + MO1-nrarpa ZDB-PUB-090123-14
- mcamb (melanoma cell adhesion molecule b): (decreased process quality) is5Tg; y7Tg + MO3-mcamb ZDB-PUB-150207-2

Phenotype: blood vessel endothelial cell proliferation involved in sprouting angiogenesis
The multiplication or reproduction of blood vessel endothelial cells, resulting in the expansion of a cell population contributing to sprouting angiogenesis.
Identifier: GO:0002043
Parent terms: is a endothelial cell proliferation; part of sprouting angiogenesis
